# meiosis: decreased

Organism: Saccharomyces cerevisiae S288C
Source: Saccharomyces Genome Database phenotype annotations

A specialized cell division in which a single diploid cell undergoes two nuclear divisions following a single round of DNA replication in order to produce four daughter cells that contain half the number of chromosomes as the diploid cell.

Genes whose perturbation gives this phenotype (14):
- AMA1 (Ama1p): null, homozygous diploid, first meiotic division does not occur PMID:11114178
- HPR1 (Hpr1p): null, homozygous diploid, After 25h in sporulation media, 75% of cells reached the end of meiosis, vs. 98.5% in WT PMID:22878416
- IME4 (mRNA (N6-adenosine)-methyltransferase): null, homozygous diploid, only ∼7.5% of mutant cells become tetranucleate after 48 hours PMID:12384598; null, homozygous diploid, only ~ 0.5% of mutant cells become tetranucleate after 48 hours PMID:12384598
- KAR4 (Kar4p): reduction of function, homozygous diploid, ~1% of meiotic function relative to wt using a meiotic recombination assay PMID:37603553; reduction of function, homozygous diploid, ~10% of meiotic function relative to wt using a meiotic recombination assay PMID:37603553
- MPS2 (Mps2p): repressible, homozygous diploid, completion of meiosis I is delayed and reduced to 60%, based on SPB separation; proportion of cells  PMID:32967926
- MSS4 (1-phosphatidylinositol-4-phosphate 5-kinase): conditional, homozygous diploid, elevated temperature (34.5°C) PMID:14528019
- NDC1 (Ndc1p): conditional, homozygous diploid, reduced temperature (14°C), high frequency of two-spored asci, due to a failure in meiosis II producing predominantly spores wit PMID:3510081
- NPR2 (nitrogen permease regulating protein NPR2): null, homozygous diploid PMID:20154027
- PIK1 (1-phosphatidylinositol 4-kinase): conditional, homozygous diploid, elevated temperature (34.5°C) PMID:14528019
- RPL22B (60S ribosomal protein eL22 RPL22B): null, classical genetics PMID:27478489
- SEC14 (phosphatidylinositol/phosphatidylcholine transfer protein SEC14): conditional, homozygous diploid, elevated temperature (34.5°C) PMID:14528019
- SPO14 (phospholipase D): null, homozygous diploid PMID:14528019
- TRS85 (Trs85p): null, homozygous diploid PMID:9504908
- YVH1 (tyrosine protein phosphatase YVH1): null, homozygous diploid PMID:8896280
